PD230091
Homo sapiens, Probes & Drugs

Targets (7):
- POLB (DNA polymerase beta): biochemical pActivity 4.05
- KDM4E (lysine demethylase 4E): biochemical pActivity 4.55
- RAB9A (RAB9A, member RAS oncogene family): biochemical pActivity 5.5
- MAPT (microtubule associated protein tau): biochemical pActivity 6.3
- ALDH1A1 (aldehyde dehydrogenase 1 family member A1): biochemical pActivity 4.4
- NPC1 (NPC intracellular cholesterol transporter 1): biochemical pActivity 5.55
- FFP: biochemical pActivity 4.15
